# MED7

Organism: Homo sapiens
Source: miEAA, NPInter mature

microRNAs (26):
hsa-miR-1-3p, hsa-miR-106a-3p, hsa-miR-106b-3p, hsa-miR-17-3p, hsa-miR-181d-5p, hsa-miR-206, hsa-miR-20a-3p, hsa-miR-20b-3p, hsa-miR-217-5p, hsa-miR-2276-3p, hsa-miR-3140-3p, hsa-miR-489-3p, hsa-miR-509-3-5p, hsa-miR-509-3p, hsa-miR-519d-3p, hsa-miR-524-3p, hsa-miR-526b-3p, hsa-miR-541-3p, hsa-miR-548t-5p, hsa-miR-579-3p, hsa-miR-613, hsa-miR-618, hsa-miR-646, hsa-miR-891b, hsa-miR-921,
hsa-miR-93-3p
